EPRS
Homo sapiens, miEAA, miRTarBase mature

microRNAs (8):
- hsa-miR-1208
- hsa-miR-140-3p
- hsa-miR-155-5p
- hsa-miR-181a-2-3p
- hsa-miR-193b-3p
- hsa-miR-4423-3p
- hsa-miR-5092
- hsa-miR-6509-3p
